Organism: Candida tropicalis MYA-3404
Source: Gene Ontology annotations
Aspect: biological process
Evidence codes: IEA electronic annotation

Genes annotated directly: acts upstream of or within, IEA (9):
GPR1, HMS1, CDC5, CST20, CHK1, MEP2, GPA2, CYR1, CPP1

GO term: signal transduction involved in filamentous growth
Relaying of environmental signals promoting filamentous growth.
Identifier: GO:0001402
Parent terms: is a signal transduction; part of filamentous growth
